# PMC2909548__F4

Organism: Homo sapiens
Source: Harmonizome dataset PFOCR Pathway Figure Associations 2023
Set type: pathway

Protein-protein interaction maps comprising the transforming growth factor B signaling pathway of transcription factors associated with liver cell proliferation (Pathway Figure Optical Character Recognition, )

Genes (18):
GNB2, ZNF408, ATF3, ZNF331, ATF4, CSK, FHL2, NFKBIA, GNL1, CNOT3, GDI1, CREB3L2, PTP4A1, ZNF212, ID3, DPF2, ZNF626, ZNF3

Study: PMC2909548
Link: https://pfocr.wikipathways.org/figures/PMC2909548__F4.html
